# PIN1 (peptidylprolyl cis/trans isomerase, NIMA-interacting 1)

Organism: Homo sapiens
Source: ChEA3 tissue library, endocrine glands
Content: genes co-expressed with the factor in samples of this tissue

Co-expressed genes (300):
ATP5F1D SNX15 RNFT2 SLC25A1 MRPL14 GTPBP8 P3H4 NDUFA3 PSMG3 MMAB INKA2 PIP5KL1 TXN2 PLPP2 AP1M1 CTA-963H5.5 DGKB LDLRAD2 TRAPPC5 CHCHD1 RDH13 MVD DAND5 TIMM13 C19orf12
ASH2L NACAD TMA7 GABRA1 CCL14 PGBD5 KLHDC8B CARD19 WDR31 MTATP6P1 GTF2A2 THAP6 SLC22A11 SLC2A6 CYC1 LRTOMT SLC12A5 NDUFV3 RTL8C PRICKLE3 MVB12A PCDHGA6 MTCO1P25 KXD1 ATP5MC2
SLC35F1 RP11-467L13.5 CCL15-CCL14 NDN P2RX5-TAX1BP3 PDILT KBTBD12 PSPH RP11-114G11.3 RWDD1 CASS4 CTD-2521M24.4 SEZ6 YWHAZP2 MTND6P3 MT2A MVK HYPK NIP7 NEFH COX17 UBE2D4 RP11-480I12.9 RTL8B LRRC36
ATP5MK TBC1D10B LRRC37A5P SLC51A ZNHIT3 H2BC26 NME6 RPUSD3 RNF141 MT-ND4L GSTO1 TTC23L APOA1 POU6F2 SFXN5 UQCC2 SCUBE1 PCDHGA1 RPL26L1 TMEM134 MRPL21 PDE6B SAXO5 PIF1 GPATCH11
RP11-402K9.1 MT-ND6 UBXN6 LRRC37A9P NDUFB4 FATE1 ELOB PNO1 RASGRP4 GTF3C5 ST20 MEA1 CTB-47B8.1 VDAC2 TXNDC17 BORCS7-ASMT LRRN4CL MS4A2 HOXA6 TMEM138 ZNF707 MTND4LP30 RP11-805L22.2 MTCP1 TECR
STN1 SKA1 RPL26P30 UBL5 AIFM3 RNASEK ISOC2 C1orf122 CCDC51 NDUFS6 ADD2 SLC68A1 CHCHD2 CCDC124 CIB2 RPS28 HSD17B1 SNCG TMEM266 OSGIN1 GTF3A SNU13 MYOZ3 LSM4 AC005176.2
MRPS23 FSTL4 FASTK MTATP6P2 ELOCP33 RWDD2B MTCO2P12 FAM3A RPL37P6 ARMH1 VWA5B1 EMC4 STMP1 MTND4P24 APBA3 BEX3 COX5A TRUB2 AACS TUBB8P8 ZNF556 PSG5 RPLP1 RTL8A TMEM60
RP11-386I23.1 NDUFB11 CYB5A GSTT2B LA16C-60G3.7 GSTZ1 FABP2 SLC6A14 CFAP68 RPS4XP7 TBR1 CIBAR1P2 HEATR3 STARP1 NFS1 MRS2 OTOG HOATZ EEF1A1P36 CFAP74 SOX11 POTEH MICOS13 RPS6P20 CRB1
AP006285.1 AP006285.2 SHOX AC022210.2 CREG2 ATP1A4 NDUFB10 LRFN3 QTRT1 COMMD9 ZBTB8B ST13P5 STKLD1 HSD17B7 NDUFA10 NQO2 RP11-12A2.1 SERF1B XXBAC-BPG246D15.9 RNLS MARVELD3 FAM162A PIGU TBC1D31 JOSD2
CCDC27 MRPL1 USE1 SLC50A1 CENPBD2P CASP16P DYNLT3 ACTBP7 AMER2 EBP GATB ZNF280B DMAC1 MIEF1 MT-ND4 APOC1 MTCO1P40 ABT1 MRPS21 AKR1B10 RP3-423B22.5 SNX21 HSPE1 PRDM14 CDIN1
GLB1L3 RP11-266L9.6 RP11-330L19.1 RP1-274L7.4 PEX39 CDR2L HAX1 ATP6AP1 PLP2 ENY2 ERVMER34-1 ANKRD54 CLPP HRH4 BLACE RP11-439L8.2 COMMD4 ATP6V0D2 RP11-685B14.1 C16orf54 RNASEH2C MTND2P28 RIDA MRPS24 NDUFAB1
OST4 MTND1P23 KIAA1210 ZC3H8 RP11-730A19.5 RP11-235E17.2 ANKLE2 FLYWCH1 POMP PDCD6IPP2 BRINP2 TUBBP1 NANOGNB PSMA5 ARPC4 PPP2R1A CCDC167 GPR82 NSDHL MYZAP MOBP CDH12 VNN2 HSPB1 RP11-494K3.2
